# synapse assembly

Organism: Mus musculus
Source: Gene Ontology annotations
Aspect: biological process
Evidence codes: IBA biological aspect of ancestor; IDA direct assay; IEA electronic annotation; IEP expression pattern; IGI genetic interaction; IMP mutant phenotype; ISO sequence orthology; ISS sequence or structural similarity; NAS non-traceable author statement

The aggregation, arrangement and bonding together of a set of components to form a synapse. This process ends when the synapse is mature (functional).

Genes annotated directly (52):
- 2610042L04Rik (RIKEN cDNA 2610042L04 gene): acts upstream of or within, IDA PMID:23986251; IMP PMID:23986251
- Add2 (adducin 2): involved in, IDA PMID:21435558; IEP PMID:21435558; IMP PMID:21435558
- Adgrf1 (adhesion G protein-coupled receptor F1): acts upstream of or within, IMP (occurs in neuron) PMID:27759003 | involved in, IBA
- Adgrl3 (adhesion G protein-coupled receptor L3): involved in, IMP PMID:22405201; IDA (occurs in Schaffer collateral - CA1 synapse) PMID:30792275; IDA (occurs in glutamatergic synapse; occurs in hippocampal formation) PMID:30792275; IMP (occurs in Schaffer collateral - CA1 synapse) PMID:30792275; 3 more
- Akap5 (A kinase anchor protein 5): involved in, IMP PMID:22623657
- Bdnf (brain derived neurotrophic factor): involved in, IEA; ISO
- Cacna1a (calcium channel, voltage-dependent, P/Q type, alpha 1A subunit): acts upstream of or within, IMP (occurs in Purkinje cell; occurs in cerebellum) PMID:10336181; IMP (occurs in Purkinje cell; occurs in cerebellum) PMID:14973254
- Cadm1 (cell adhesion molecule 1): acts upstream of or within, IDA PMID:12202822 | involved in, IDA (occurs in Schaffer collateral - CA1 synapse) PMID:21145003; IDA (occurs in hippocampal formation) PMID:21145003; IMP (occurs in Schaffer collateral - CA1 synapse) PMID:21145003; IMP (occurs in hippocampal formation) PMID:21145003
- Caprin1 (cell cycle associated protein 1): acts upstream of or within, IMP PMID:20861386
- Cdh1 (cadherin 1): involved in, IBA; ISO
- Cdh2 (cadherin 2): involved in, IBA; ISO; IEA
- Cdh9 (cadherin 9): involved in, IDA PMID:21867881; IDA (occurs in hippocampal mossy fiber to CA3 synapse) PMID:21867881; IMP (occurs in hippocampal mossy fiber to CA3 synapse) PMID:21867881; ISO
- Cdk5 (cyclin dependent kinase 5): acts upstream of or within, IMP (occurs in brain) PMID:18054859
- Clstn3 (calsyntenin 3): acts upstream of or within, IDA PMID:24094106; IMP (occurs in dentate gyrus) PMID:24094106; IMP (occurs in CA1 pyramidal cell layer) PMID:24094106
- Dag1 (dystroglycan 1): involved in, IMP (occurs in photoreceptor ribbon synapse) PMID:22553019
- Dbnl (drebrin-like): involved in, IMP PMID:18829961
- Dscam (DS cell adhesion molecule): involved in, ISS
- Egflam (EGF-like, fibronectin type III and laminin G domains): involved in, IMP PMID:18641643
- Elfn1 (leucine rich repeat and fibronectin type III, extracellular 1): acts upstream of or within, IMP PMID:36179691
- Erbb4 (erb-b2 receptor tyrosine kinase 4): involved in, IDA (occurs in GABA-ergic synapse; occurs in neocortex) PMID:20393464; IMP (occurs in GABA-ergic synapse; occurs in neocortex) PMID:20393464
- Farp1 (FERM, ARH/RhoGEF and pleckstrin domain protein 1): involved in, ISS; ISO; IEA
- Flrt3 (fibronectin leucine rich transmembrane protein 3): involved in, IMP PMID:22405201
- Gja10 (gap junction protein, alpha 10): acts upstream of or within, IMP (occurs in retina horizontal cell; occurs in retina layer) PMID:16820008
- Gnpat (glyceronephosphate O-acyltransferase): acts upstream of or within, IMP PMID:19270340
- Gpm6a (glycoprotein m6a): involved in, ISS; ISO; IEA
- Gria1 (glutamate receptor, ionotropic, AMPA1 (alpha 1)): involved in, IMP PMID:22623657
- Grm6 (glutamate receptor, metabotropic 6): acts upstream of or within, IMP PMID:36179691
- Kirrel3 (kirre like nephrin family adhesion molecule 3): involved in, IDA PMID:26575286; IBA
- Lrit1 (leucine-rich repeat, immunoglobulin-like and transmembrane domains 1): acts upstream of or within, IMP (occurs in retinal cone cell) PMID:29590622
- Mecp2 (methyl CpG binding protein 2): acts upstream of or within, IMP PMID:17920015; IMP PMID:18295506
- Myo6 (myosin VI): acts upstream of or within, IMP PMID:15657400
- Nlgn1 (neuroligin 1): involved in, IDA PMID:10892652; NAS PMID:16242404; ISO; IEA
- Nlgn2 (neuroligin 2): involved in, ISS; ISO; IEA
- Nlgn3 (neuroligin 3): involved in, IMP PMID:37865312; ISO; IEA
- Nlgn4l (neuroligin 4-like): involved in, ISS
- Nrg1 (neuregulin 1): acts upstream of or within, IMP PMID:10707974
- Nrg3 (neuregulin 3): involved in, IDA (occurs in glutamatergic synapse; occurs in hippocampal formation) PMID:30049711; IMP (occurs in glutamatergic synapse; occurs in hippocampal formation) PMID:30049711
- Nrxn1 (neurexin I): acts upstream of or within, IGI with Nrxn2 PMID:12827191; IGI with Nrxn3 PMID:12827191 | involved in, IDA (occurs in glutamatergic synapse; occurs in hippocampal formation) PMID:31995730; IMP (occurs in glutamatergic synapse; occurs in hippocampal formation) PMID:31995730; NAS PMID:16242404
- Nrxn2 (neurexin II): acts upstream of or within, IGI with Nrxn3 PMID:12827191; IGI with Nrxn1 PMID:12827191
- Nrxn3 (neurexin III): acts upstream of or within, IGI with Nrxn2 PMID:12827191; IGI with Nrxn1 PMID:12827191
- Pdgfb (platelet derived growth factor subunit B): acts upstream of or within, IMP PMID:25224828
- Plxnd1 (plexin D1): involved in, IMP PMID:22179111; IBA
- Pten (phosphatase and tensin homolog): involved in, IMP PMID:16675393
- Sdk1 (sidekick cell adhesion molecule 1): involved in, ISS; IBA
- Sdk2 (sidekick cell adhesion molecule 2): involved in, IMP PMID:26287463; ISS; IBA
- Shank2 (SH3 and multiple ankyrin repeat domains 2): involved in, IMP (occurs in CA1 field of hippocampus) PMID:22699620
- Shank3 (SH3 and multiple ankyrin repeat domains 3): involved in, IMP PMID:21423165
- Slc25a46 (solute carrier family 25, member 46): acts upstream of or within, IMP (occurs in cerebellum internal granule cell layer; occurs in glutamatergic synapse) PMID:28376086; IMP (occurs in cerebellum molecular layer; occurs in glutamatergic synapse) PMID:28376086
- Slitrk1 (SLIT and NTRK-like family, member 1): involved in, IEA; ISO
- Slitrk6 (SLIT and NTRK-like family, member 6): acts upstream of or within, IMP PMID:23543054; ISO PMID:23543054
- Sptbn2 (spectrin beta, non-erythrocytic 2): acts upstream of or within, IMP PMID:20231455
- Zdhhc2 (zinc finger, DHHC domain containing 2): involved in, IMP PMID:25589740; IBA; IEA; ISO

Genes annotated directly: involved in, IEA (4):
Crk Crkl Drd2 Map1b

Genes annotated directly: involved in, IBA (8):
- Plxna3 (plexin A3)
- Plxnc1 (plexin C1)
- Plxna2 (plexin A2)
- Plxnb2 (plexin B2)
- Plxna4 (plexin A4)
- Plxna1 (plexin A1)
- Plxnb1 (plexin B1)
- Plxnb3 (plexin B3)

Genes annotated directly: involved in, ISO (6):
- Dnm3 (dynamin 3)
- Traf6 (TNF receptor-associated factor 6)
- Mapt (microtubule-associated protein tau)
- Agrn (agrin)
- Rab29 (RAB29, member RAS oncogene family)
- Ache (acetylcholinesterase)

Complexes and other annotated entities (2):
- NLGN1(+SSA+SSB) - NRXN1-beta(-SS4) complex: involved in, NAS PMID:16242404
- NLGN1(-SSA-SSB) - NRXN1-beta(-SS4) complex: involved in, NAS PMID:16242404

Further genes annotated to more specific terms (57):
- Adgrl2 (adhesion G protein-coupled receptor L2)
- App (amyloid beta precursor protein)
- Bsn (bassoon)
- C1ql2 (complement component 1, q subcomponent-like 2)
- C1ql3 (C1q-like 3)
- Cbln4 (cerebellin 4 precursor protein)
- Clstn2 (calsyntenin 2)
- Cntn5 (contactin 5)
- Cntnap2 (contactin associated protein-like 2)
- Csmd2 (CUB and Sushi multiple domains 2)
- Dock7 (dedicator of cytokinesis 7)
- Dvl1 (dishevelled segment polarity protein 1)
- Efhc2 (EF-hand domain (C-terminal) containing 2)
- Efnb1 (ephrin B1)
- Efnb2 (ephrin B2)
- Ephb2 (Eph receptor B2)
- Fbxo45 (F-box protein 45)
- Fgf13 (fibroblast growth factor 13)
- Fzd5 (frizzled class receptor 5)
- Gabra1 (gamma-aminobutyric acid type A receptor subunit alpha 1)
- Gabra2 (gamma-aminobutyric acid type A receptor subunit alpha 2)
- Gabra3 (gamma-aminobutyric acid type A receptor subunit alpha 3)
- Gabra4 (gamma-aminobutyric acid type A receptor subunit alpha 4)
- Gabra5 (gamma-aminobutyric acid type A receptor subunit alpha 5)
- Gabra6 (gamma-aminobutyric acid type A receptor subunit alpha 6)
- Gabrb2 (gamma-aminobutyric acid type A receptor subunit beta 2)
- Gabrb3 (GABRB3, gamma-aminobutyric acid type A receptor subunit beta 3)
- Gabre (gamma-aminobutyric acid (GABA) A receptor, subunit epsilon)
- Gabrg1 (gamma-aminobutyric acid type A receptor subunit gamma 1)
- Gabrg2 (gamma-aminobutyric acid type A receptor, subunit gamma 2)
- Gabrg3 (gamma-aminobutyric acid type A receptor, subunit gamma 3)
- Grid2 (glutamate receptor, ionotropic, delta 2)
- Hapln4 (hyaluronan and proteoglycan link protein 4)
- Il1rapl1 (interleukin 1 receptor accessory protein-like 1)
- Kcnj8 (potassium inwardly-rectifying channel, subfamily J, member 8)
- Large1 (LARGE xylosyl- and glucuronyltransferase 1)
- Lgi2 (leucine-rich repeat LGI family, member 2)
- Lingo2 (leucine rich repeat and Ig domain containing 2)
- Lrit3 (leucine-rich repeat, immunoglobulin-like and transmembrane domains 3)
- Lrp4 (low density lipoprotein receptor-related protein 4)
- Lrrc4 (leucine rich repeat containing 4)
- Magi2 (membrane associated guanylate kinase, WW and PDZ domain containing 2)
- Mdga1 (MAM domain containing glycosylphosphatidylinositol anchor 1)
- Npas4 (neuronal PAS domain protein 4)
- Nptn (neuroplastin)
- Nptx1 (neuronal pentraxin 1)
- Ntng2 (netrin G2)
- Ntrk3 (neurotrophic tyrosine kinase, receptor, type 3)
- Pcdh17 (protocadherin 17)
- Pclo (piccolo (presynaptic cytomatrix protein))
- Ptprd (protein tyrosine phosphatase receptor type D)
- Ptprs (protein tyrosine phosphatase receptor type S)
- Reln (reelin)
- Sdcbp (syndecan binding protein)
- Slitrk3 (SLIT and NTRK-like family, member 3)
- Srgap2 (SLIT-ROBO Rho GTPase activating protein 2)
- Zdhhc12 (zinc finger, DHHC domain containing 12)

Identifier: GO:0007416
Synonyms: synapse biogenesis; synaptogenesis
Parent terms: is a cell junction assembly; is a synapse organization; part of nervous system development
Child terms with annotated genes: synaptic assembly at neuromuscular junction (6); synapse assembly involved in innervation (2); presynapse assembly (21); postsynapse assembly (24); excitatory synapse assembly (25); inhibitory synapse assembly (25)
